# macrophage activation involved in immune response

Organism: Sus scrofa
Source: Gene Ontology annotations
Aspect: biological process
Evidence codes: IBA biological aspect of ancestor; IEA electronic annotation; ISS sequence or structural similarity

A change in morphology and behavior of a macrophage resulting from exposure to a cytokine, chemokine, cellular ligand, or soluble factor, leading to the initiation or perpetuation of an immune response.

Genes annotated directly (2):
- SYK (spleen associated tyrosine kinase): involved in, IBA; IEA; ISS
- SBNO2 (strawberry notch homolog 2): involved in, IBA; IEA

Genes annotated directly: involved in, IEA (9):
- DYSF (dysferlin)
- HAVCR2 (hepatitis A virus cellular receptor 2)
- IFI35 (interferon induced protein 35)
- IFNG (interferon gamma)
- LBP (lipopolysaccharide binding protein)
- NMI (N-myc and STAT interactor)
- PLCG2 (phospholipase C gamma 2)
- TNF (tumor necrosis factor)
- TYROBP (transmembrane immune signaling adaptor TYROBP)

Further genes annotated to more specific terms (2):
CX3CR1, TREM2

Identifier: GO:0002281
Synonyms: macrophage polarization involved in immune response
Parent terms: is a leukocyte activation involved in immune response; is a macrophage activation; part of myeloid cell activation involved in immune response
Child terms with annotated genes: microglial cell activation involved in immune response (3)
